double-strand break repair via nonhomologous end joining
Canis lupus familiaris, Gene Ontology annotations

The repair of a double-strand break in DNA in which the two broken ends are rejoined with little or no sequence complementarity. Information at the DNA ends may be lost due to the modification of broken DNA ends. This term covers instances of separate pathways, called classical (or canonical) and alternative nonhomologous end joining (C-NHEJ and A-NHEJ). These in turn may further branch into sub-pathways, but evidence is still unclear.

Identifier: GO:0006303
Synonyms: NHEJ
Parent terms: is a double-strand break repair
Child terms with annotated genes: double-strand break repair via classical nonhomologous end joining (7); double-strand break repair via alternative nonhomologous end joining (5)
Aspect: biological process
Evidence codes: IBA biological aspect of ancestor; IEA electronic annotation

Genes annotated directly (3):
- XRCC6 (X-ray repair cross complementing 6): involved in, IEA; IBA
- XRCC5 (X-ray repair cross complementing 5): involved in, IEA; IBA
- PAXX (PAXX non-homologous end joining factor): involved in, IEA; IBA

Genes annotated directly: involved in, IEA (13):
APLF, ASTE1, DCLRE1C, ERCC4, KDM2A, LMNA, NHEJ1, PRKDC, PSMD14, RNF168, SMARCAL1, TP53BP1, XRCC1

Genes annotated directly: involved in, IBA; IEA (11):
MRE11, POLL, DCLRE1B, POLB, XRCC4, PNKP, POLM, DNTT, CYREN, DCLRE1A, LIG4

Further genes annotated to more specific terms (7):
HMCES LIG3 PLK1 POLQ TOPBP1 UVRAG ZBTB7A
